GO term: forebrain development
Species: Sus scrofa
Database: Gene Ontology annotations
Description: The process whose specific outcome is the progression of the forebrain over time, from its formation to the mature structure. The forebrain is the anterior of the three primary divisions of the developing chordate brain or the corresponding part of the adult brain (in vertebrates, includes especially the cerebral hemispheres, the thalamus, and the hypothalamus and especially in higher vertebrates is the main control center for sensory and associative information processing, visceral functions, and voluntary motor functions).
Identifier: GO:0030900
Synonyms: prosencephalon development
Parent terms: is a animal gross anatomical part developmental process; part of brain development
Child terms with annotated genes: diencephalon development (18); telencephalon development (70); limbic system development (25); cell proliferation in forebrain (11); forebrain regionalization (2); forebrain generation of neurons (24); forebrain cell migration (15); forebrain morphogenesis (1)
Aspect: biological process
Evidence codes: IBA biological aspect of ancestor; IEA electronic annotation

Genes annotated directly (1):
- DRAXIN (dorsal inhibitory axon guidance protein): involved in, IBA; IEA

Genes annotated directly: involved in, IBA (4):
SOX14 PAX4 NEUROG1 NEUROG2

Genes annotated directly: involved in, IEA (4):
HESX1, TYROBP, NKX2-1, VAX2

Complexes and other annotated entities (2):
- sRNA (ENSSSCG00070011378.1): involved in, IEA
- sRNA (ENSSSCG00070011384.1): involved in, IEA

Further genes annotated to more specific terms (98):
AKIRIN2, AKNA, AQP1, ASCL1, BLOC1S2, BTBD3, C21orf91, C5H12orf57, CCDC85C, CDK5R1, CHD5, CSF1R, CTNNB1, DAB2IP, DCT, DISC1, EPHB2, EPHB3, ERBB4, FAT4, FEZF1, FEZF2, FOXB1, FUT1, FXR1,
GSX2, HAP1, INHBA, KCNA1, KIF14, KIF26A, LAMB1, LHX1, LHX8, LRRK2, MCPH1, MDK, METTL14, MFSD2A, NARS1, NCAPG2, NDNF, NEUROD1, NFIB, NKX2-6, NRP1, NRP2, NTRK2, NUMB, NUMBL,
OGDH, PAFAH1B1, PALS1, PCM1, PLXNA1, PLXNA3, PLXNA4, PROP1, PROX1, PTCHD1, RAB3GAP1, RAPGEF2, RHOA, ROBO1, ROBO2, RTN4, RTN4R, RTN4RL2, SALL1, SALL3, SCT, SCYL2, SEMA3A, SEMA3E, SEMA6B,
SIN3A, SIX3, SLIT2, SMC2, SMC4, SMO, SRGAP2, SUN1, SZT2, TBR1, TMEM108, TOX, TRAPPC9, TSKU, TUBB2B, TYRO3, UQCRQ, WDR62, WNT2B, WNT3A, WNT5A, WNT7A, ZMIZ1
